alpha-glucosidase activity
Gallus gallus, Gene Ontology annotations

Catalysis of the hydrolysis of terminal, non-reducing alpha-linked alpha-D-glucose residue with release of alpha-D-glucose.

Identifier: GO:0090599
Parent terms: is a glucosidase activity
Child terms with annotated genes: amylo-alpha-1,6-glucosidase activity (1); glucan 1,4-alpha-glucosidase activity (6); alpha-1,4-glucosidase activity (6); Glc3Man9GlcNAc2 oligosaccharide glucosidase activity (1); glucan 1,6-alpha-glucosidase activity (1)
Aspect: molecular function
Evidence codes: IEA electronic annotation

Genes annotated directly (1):
- GANC (glucosidase alpha, neutral C): enables, IEA

Further genes annotated to more specific terms (7):
AGL, GAA, GAA2, MGAM, MOGS, SI, SIIL
